# MESP1

Organism: Homo sapiens
Source: miEAA, NPInter mature

microRNAs (3):
- hsa-miR-382-5p
- hsa-miR-668-3p
- hsa-miR-223-3p
